NCIH2087 LUNG
Homo sapiens, Enrichr library Cancer Cell Line Encyclopedia

Set type: genes highly expressed in a cancer cell line relative to other lines
Resource: https://portals.broadinstitute.org/ccle/home

Genes (104):
- KIAA1614 (KIAA1614)
- MARCHF9
- AFAP1-AS1 (AFAP1 antisense RNA 1)
- DNAH2 (dynein axonemal heavy chain 2)
- DEFB123 (defensin beta 123)
- CCDC125 (coiled-coil domain containing 125)
- SLC22A14 (solute carrier family 22 member 14)
- ADGRF5 (adhesion G protein-coupled receptor F5)
- PP12719
- BTBD8 (BTB domain containing 8)
- KCNA3 (potassium voltage-gated channel subfamily A member 3)
- DAZAP2 (DAZ associated protein 2)
- LILRA5 (leukocyte immunoglobulin like receptor A5)
- TTLL11 (tubulin tyrosine ligase like 11)
- NKX2-1-AS1 (NKX2-1 antisense RNA 1)
- HOPX (HOP homeobox)
- BRDT (bromodomain testis associated)
- FER1L4 (fer-1 like family member 4 (pseudogene))
- YARS2 (tyrosyl-tRNA synthetase 2)
- C16orf89 (chromosome 16 open reading frame 89)
- ALOX15 (arachidonate 15-lipoxygenase)
- KRT4 (keratin 4)
- SLCO6A1 (solute carrier organic anion transporter family member 6A1)
- DNAJB8 (DnaJ heat shock protein family (Hsp40) member B8)
- TCN1 (transcobalamin 1)
- SFTPA2 (surfactant protein A2)
- VSTM2L (V-set and transmembrane domain containing 2 like)
- CHI3L1 (chitinase 3 like 1)
- DNM3 (dynamin 3)
- ZNF740 (zinc finger protein 740)
- TSFM (Ts translation elongation factor, mitochondrial)
- TMPRSS11E (transmembrane serine protease 11E)
- LOC100507244
- LINC00208 (long independently transcribed non-coding RNA 208)
- SFTA3 (surfactant associated 3)
- ACOXL (acyl-CoA oxidase like)
- P2RY6 (pyrimidinergic receptor P2Y6)
- DUSP13B (dual specificity phosphatase 13B)
- LOC100507058
- KRTAP4-1 (keratin associated protein 4-1)
- LOC100169752
- RP1 (RP1 axonemal microtubule associated)
- RSPO4 (R-spondin 4)
- PGK2 (phosphoglycerate kinase 2)
- OS9 (OS9 endoplasmic reticulum lectin)
- KLHL41 (kelch like family member 41)
- KCNQ3 (potassium voltage-gated channel subfamily Q member 3)
- SPRYD3 (SPRY domain containing 3)
- FBXL13 (F-box and leucine rich repeat protein 13)
- CSTL1 (cystatin like 1)
- HES7 (hes family bHLH transcription factor 7)
- ABHD1 (abhydrolase domain containing 1)
- B3GNT6 (UDP-GlcNAc:betaGal beta-1,3-N-acetylglucosaminyltransferase 6)
- AQP2 (aquaporin 2)
- CTDSP2 (CTD small phosphatase 2)
- MIR9-1HG (MIR9-1 host gene)
- PAX9 (paired box 9)
- LOC100128840
- NKX2-1 (NK2 homeobox 1)
- DNAH5 (dynein axonemal heavy chain 5)
- COL28A1 (collagen type XXVIII alpha 1 chain)
- STK32A (serine/threonine kinase 32A)
- LOC100631378
- METTL1 (methyltransferase 1, tRNA methylguanosine)
- TPD52L3 (TPD52 like 3)
- MAB21L3 (mab-21 like 3)
- LOC283483
- ABCA4 (ATP binding cassette subfamily A member 4)
- SLC22A31 (solute carrier family 22 member 31)
- EEF1AKMT3 (EEF1A lysine methyltransferase 3)
- SPATA41 (spermatogenesis associated 41)
- ALG10 (ALG10 alpha-1,2-glucosyltransferase)
- LOC285692
- KLRC3 (killer cell lectin like receptor C3)
- SMG7-AS1 (SMG7 antisense RNA 1)
- ACAD10 (acyl-CoA dehydrogenase family member 10)
- STK31 (serine/threonine kinase 31)
- H2BC1 (H2B clustered histone 1)
- MYBPH (myosin binding protein H)
- BLID (BH3-like motif containing, cell death inducer)
- CHST4 (carbohydrate sulfotransferase 4)
- SPTB (spectrin beta, erythrocytic)
- CATSPER1 (cation channel sperm associated 1)
- VSIG1 (V-set and immunoglobulin domain containing 1)
- RPH3AL (rabphilin 3A like (without C2 domains))
- TNFRSF10C (TNF receptor superfamily member 10c)
- SCP2D1 (SCP2 sterol binding domain containing 1)
- AKAP6 (A-kinase anchoring protein 6)
- SLC9A5 (solute carrier family 9 member A5)
- LOC100505601
- CACNG7 (calcium voltage-gated channel auxiliary subunit gamma 7)
- WFDC3 (WAP four-disulfide core domain 3)
- CR2 (complement C3d receptor 2)
- COL19A1 (collagen type XIX alpha 1 chain)
- TNS2 (tensin 2)
- GALNT6 (polypeptide N-acetylgalactosaminyltransferase 6)
- CLDN10 (claudin 10)
- SMPDL3B (sphingomyelin phosphodiesterase acid like 3B)
- ATP23 (ATP23 metallopeptidase and ATP synthase assembly factor homolog)
- WNT8A (Wnt family member 8A)
- CYP27B1 (cytochrome P450 family 27 subfamily B member 1)
- CDK4 (cyclin dependent kinase 4)
- LOC100507525
- FLJ37035
